GO term: RNA binding
Species: Rattus norvegicus
Database: Gene Ontology annotations
Description: Binding to an RNA molecule or a portion thereof.
Identifier: GO:0003723
Parent terms: is a nucleic acid binding
Child terms with annotated genes: tRNA binding (67); RNA cap binding (16); regulatory region RNA binding (5); G-quadruplex RNA binding (8); double-stranded RNA binding (82); single-stranded RNA binding (97); mRNA binding (642); 7S RNA binding (8); snRNA binding (720); rRNA binding (88); snoRNA binding (34); ribonuclease P RNA binding (10); RNA stem-loop binding (16); pre-mRNA binding (191); BRE binding (1); telomeric repeat-containing RNA binding (3); regulatory RNA binding (57); pumilio-response element binding (1); telomerase RNA binding (22); primary miRNA binding (10); pre-miRNA binding (9); histone pre-mRNA DCP binding (3); lncRNA binding (54); alpha-aminoacyl-tRNA binding (4)
Aspect: molecular function
Further genes annotated only to more specific terms: 1502
Evidence codes: IBA biological aspect of ancestor; IDA direct assay; IEA electronic annotation; IMP mutant phenotype; IPI physical interaction; ISO sequence orthology; ISS sequence or structural similarity; NAS non-traceable author statement; TAS traceable author statement

Genes annotated directly (49):
- Mir103a2 (microRNA 103a-2): enables, IPI with RNAcentral:URS000075C4C4_10116 PMID:26038570
- Eef2 (eukaryotic translation elongation factor 2): enables, IDA PMID:11681712
- Hspa8 (heat shock protein family A (Hsp70) member 8): enables, IDA PMID:23159318
- Mir103a1 (microRNA 103a-1): enables, IPI with RNAcentral:URS000075C4C4_10116 PMID:26038570
- Ptbp3 (polypyrimidine tract binding protein 3): enables, NAS PMID:10207106; IEA
- Rbmxl1 (Rbmx like 1): enables, IDA PMID:19282290; IEA
- Hnrnpu (heterogeneous nuclear ribonucleoprotein U): enables, IDA PMID:20554522; IBA; IEA; ISO
- Wrap53 (WD repeat containing, antisense to TP53): enables, ISS; IBA; IEA; ISO
- Hnrnpa1 (heterogeneous nuclear ribonucleoprotein A1): enables, IDA PMID:23159318; TAS PMID:3005291; IEA
- Adarb1 (adenosine deaminase, RNA-specific, B1): enables, IDA PMID:10836790; IEA; ISO; ISS PMID:14759252
- Rps16 (ribosomal protein S16): enables, TAS PMID:2016298; IBA; ISO
- Csdc2 (cold shock domain containing C2): enables, IDA PMID:8573167
- Fmr1 (fragile X messenger ribonucleoprotein 1): enables, IDA PMID:12417734; IEA; ISO
- Caprin1 (cell cycle associated protein 1): enables, IDA PMID:20516077; IBA
- Znfx1 (zinc finger, NFX1-type containing 1): enables, IBA; ISO
- Hnrnpm (heterogeneous nuclear ribonucleoprotein M): enables, TAS PMID:11406629; IEA
- Nudt21 (nudix hydrolase 21): contributes to, ISO
- Nucleolin (nucleolin multifunctional protein): enables, IDA PMID:2049089; IEA; ISS; ISO
- Secisbp2 (SECIS binding protein 2): enables, IDA PMID:10637234
- Mir107 (microRNA 107): enables, IPI with RNAcentral:URS000075C4C4_10116 PMID:26038570
- Apobec1 (apolipoprotein B mRNA editing enzyme catalytic subunit 1): enables, NAS PMID:10781591; IBA
- Smptb (polypyrimidine tract-binding protein): enables, IDA PMID:12578833; IEA
- Khdrbs1 (KH RNA binding domain containing, signal transduction associated 1): enables, TAS PMID:12112020; IEA; ISS; ISO
- Pgcka1 (PDCD10 and GCKIII kinases associated 1): enables, ISS
- Rps28 (ribosomal protein S28): enables, TAS PMID:1679328
- LOC120099267 (polypyrimidine tract-binding protein 1-like): enables, IDA PMID:12578833; IEA
- Celf2 (CUGBP, Elav-like family member 2): enables, IDA PMID:12535526; IEA
- Nol12 (nucleolar protein 12): enables, IDA PMID:16430885
- Cpsf6 (cleavage and polyadenylation specific factor 6): contributes to, ISO | enables, IEA
- Uhmk1 (U2AF homology motif kinase 1): enables, NAS PMID:9287318; IEA
- Hnrnpa2b1 (heterogeneous nuclear ribonucleoprotein A2/B1): enables, IDA PMID:10567417; IEA; ISO
- Tardbp (TAR DNA binding protein): enables, IDA PMID:21051541; IEA; IBA; ISO
- Mov10l1 (Mov10 like RNA helicase 1): enables, IBA; IEA
- Larp1 (La ribonucleoprotein 1, translational regulator): enables, IBA; IEA
- Ddx25 (DEAD-box helicase 25): enables, IDA PMID:10608860
- Srsf5 (serine and arginine rich splicing factor 5): enables, IDA PMID:9199345; IEA
- Tra2b (transformer 2 beta): enables, NAS PMID:7499316; IEA; ISO
- Npm1 (nucleophosmin 1): enables, IBA; ISO
- Cwc15 (CWC15 spliceosome-associated protein): enables, ISS; IBA
- Pcp4 (Purkinje cell protein 4): enables, IDA PMID:22020791
- Sin3a (SIN3 transcription regulator family member A): enables, IDA PMID:24063527
- Xrn1 (5'-3' exoribonuclease 1): enables, IBA; IEA
- Ybx1 (Y box binding protein 1): enables, IDA PMID:23159318; ISS; ISO
- Aco1 (aconitase 1): enables, IDA PMID:1527027; ISO
- Zc3hav1 (zinc finger CCCH-type containing, antiviral 1): enables, IDA PMID:20226086
- Unc50 (unc-50 inner nuclear membrane RNA binding protein): enables, IDA PMID:10980252; IMP PMID:10980252
- Rps15 (ribosomal protein S15): enables, TAS PMID:2044758; IEA
- Rps14 (ribosomal protein S14): enables, ISS
- Msi1 (musashi RNA-binding protein 1): enables, NAS PMID:12205668; IEA

Genes annotated directly: enables, IEA; IBA (60):
Sugp1 Eif4h AABR07049918.1 Smndc1 Matr3 Snu13l1 LOC134483817 Rpl30l2 U2surp LOC134486107 Hnrnph2 Rbm34 Rpl30l1 Rbm26 Rpl7l1 Hnrnph3 Rpl10a Rbm10 Nono Smn1 Sugp2 Rpl7 Snu13 ENSRNOG00000064315 Raver2
Larp7 Parn Raver1 Rpl19 Nol8 Wdr75 Hnrnpdl Rpl14l2 Rbm31y Atxn1l Rpl10al2 Matr3-ps2 Rbm6 Rpl30 Htatsf1 Habp4 Rbm5 Hnrnpf Nom1 Fbll1 ENSRNOG00000069707 Rpl7a AC128901.1 Pcid2 LOC120102832
LOC108350623 Rpl10al1 AABR07007121.1 Lsm6l1 Exosc2 Sfpq Lsm6 Rpl14 Exosc3 Nop9

Genes annotated directly: enables, IEA (349):
A1cf, AABR07005588.1, AABR07046707.1, AABR07048397.1, Adad2, Adar, Adarb2, Aimp1, Akap1, Akap17b, Alkbh8, Ankhd1, Ankrd17, Aqr, Ascc1, Atxn2, Atxn2l, Boll, Casc3, Celf4, Celf5, Celf6, Cherp, Cnot4, Cpeb2,
Cpsf2, Cpsf4, Cpsf4l, Cpsf4l2, Cpsf7, Ctif, Dazap1, Dazl, Dcp2, Ddx1, Ddx21, Ddx43, Ddx50, Ddx54, Ddx55, Dgcr8, Dicer1, Dimt1, Dis3, Dis3l, Dis3l2, Dnd1, Dppa5, Dppa5al1, Dppa5l1,
Dus2, Echdc2, Edc3, Eif1a, Eif1ad, Eif1ax, Eif2d, Eif2s1, Eif3c, Eif3k, Eif4b, Eif4e, Eif4e1b, Eif4e2, Eif4e3, Eif4g1, Eif4g2, Eif4g2l1, Eif4g3, Eif5a2, Elavl2, Elavl3, Elavl4, Enox1, Enox2,
ENSRNOG00000063412, ENSRNOG00000063783, ENSRNOG00000066543, ENSRNOG00000068845, ENSRNOG00000068920, ENSRNOG00000069815, Eral1, Esrp1, Esrp2, Ewsr1, Exosc1, Farsb, Fubp1, Fubp3, Fusl1, Fxr2, G3bp1, G3bp2, Gemin7, Gemin7l1, Gpbp1, Gpbp1l1, Gpbp1l2, Hbp1, Hdlbp,
Hdlbpl1, Hdlbpl2, Helz2, Hnrnpa0, Hnrnpa3, Hnrnpll, Hnrnpr, Igf2bp3, Imp3, Khdc3, Khdrbs2, Khsrp, Krr1, Larp1b, Larp4, Larp4b, Larp6, Linc00176, LOC100359916, LOC100361636, LOC100911093, LOC100911361, LOC100912037, LOC108349436, LOC108351936,
LOC120096281, LOC120097492, LOC120098617, LOC120098792, LOC120103001, LOC134479415, LOC134479416, LOC134479417, LOC134479418, LOC134479419, LOC134482856, LOC134485113, LOC134485539, Lrrc47, Lsm1, Lsm10, Lsm11, Lsm12, Lsm14a, Lsm2, Lsm4, Lsm5, Lsm8, Marf1, Mcts1,
Mettl3, Mex3d, Mif4gd, Mrm1, Mrm3, Mrpl1, Mrpl24, Mrpl44, Mrps5, Msi2, Mthfsd, Mtrex, Myef2, N4bp1, Naa38, Nanos1, Nanos2, Ncbp1, Nip7, Nop2, Nop58, Nsun2, Nsun3, Nsun4, Nsun5,
Nsun6, Nsun7, Nxf3, Nxf5, Pabpc1l, Pabpc1l2a, Pabpc1l2b, Pabpc2, Pabpc4, Pabpc4l, Pabpc5, Pabpc6, Pabpn1, Paip1, Pan3, Papola, Papolb, Papolg, Pcbp3, Piwil1, Piwil2, Piwil4, Pno1, Pnpt1, Poldip3,
Pop4, Ppargc1a, Ppargc1b, Ppie, Ppil4, Pprc1, Prpf8, Ptbp2, Puf60, Pum3, Pum3l1, Pus1, Pus10, Pus3, Pus7, Pus7l, Pusl1, Qki, Ralyl, Rbfox3, Rbm11, Rbm12b, Rbm14, Rbm17, Rbm18,
Rbm19, Rbm22, Rbm24, Rbm25, Rbm27, Rbm28, Rbm3, Rbm38, Rbm39, Rbm41, Rbm42, Rbm43, Rbm44, Rbm4b, Rbm8a, Rbms1, Rbms2, Rbms3, Rbmx2, Rbmxl1b, Rbmxl2, Rbmy1j, Rbpms2, Rdm1, Rexo5,
RGD1561230, Rnaseh2a, Rnaset2, Rnpc3, Rpl10al3, Rpl19l4, Rpl26, Rpl30l3, Rpl8, Rpl8l1, Rps18, Rps18l1, Rps18l2, Rps18l3, Rps18l5, Rps2, Rps2-ps17, Rps2-ps42, Rps20, Rps20l1, Rps20l2, Rps20l4, Rps3l1, Rps4x, Rps5,
Rps9, Rps9l1, Rpusd1, Rpusd2, Rpusd3, Rpusd4, Rsl1d1, Safb, Safb2, Samd4a, Samd4b, Sart3, Setd1b, Sf3a3, Sf3b4, Sf3b6, Sfswap, Skic2, Slbp, Slbpl, Slirp, Sltm, Snrnp35, Snrpb2, Snrpd1,
Snrpd2, Snrpe, Snrpepl2, Snrpn, Spen, Srek1, Srp68, Srsf11, Srsf12, Srsf19, Srsf2, Srsf4, Srsf7, Srsf9, Syncrip, Synj1, Synj2, Tarbp1, Tdrkh, Thumpd1, Thumpd2, Thumpd3, Tial1, Tnrc6c, Tra2a,
Trmt1, Trmt1l, Trmt2a, Trnau1ap, Trnt1, Trub1, Trub2, U2af1, U2af1l4, U2af2, Ubr5, Uhmk1l1, Upf2, Xpo5, Yars2, Ythdf1, Ythdf2, Zc3h6, Zc3h8, Zcchc3, Zcrb1, Zfp106, Zfp638, Zrsr2

Genes annotated directly: enables, IBA (82):
Ifit1 Esf1 Dhx34 Dhx16 Hars2 Rps10-ps22 ENSRNOG00000064147 Zcchc7 Rpp25 Tbrg4 Prrc2a Dars1 Wbp4 Rps10l2 Fastkd2 Rpl22l2 Rps10l6 Abt1 Mbnl3 Rpl3l Rpl22 Srrt Exosc6 Prrc2b Rps10
Mbnl2 Ascc3 Dna2 LOC100361259 Rpl13 Apobec3 Eif1b Xrn2 Rpl22l3 Snrnp200 Dhx38 Nelfcd Exosc4 Dhx40 Hnrnpul1 Rps16-ps7 Fastkd1 Rrp12 Nup98 Tsnax Zc3h10 Helb LOC120093118 Rbs10l2 Npm3
Dhx32 Gtpbp4 Snrpd3l1 Gpatch1 Rpl4 Rpl3 Eif3i Bms1 AABR07025089.1 Strap Aicda Brix1 Setx Hars1 Slc25a16 Ebna1bp2 Tdrd3 Rpl11 Hnrnpul2 Dhx8 Rps16l1 Dqx1 Dhx57 Dhx29 Pnldc1
Tsr1 LOC102548369 Rpl6 Fastkd3 Tdrd9 Dhx35 AABR07055527.1

Genes annotated directly: enables, ISS; IEA; ISO (4):
Mdh2, Gtpbp8, Eif3d, Patl1

Genes annotated directly: enables, IEA; ISO (111):
- Adad1 (adenosine deaminase domain containing 1)
- Adat1 (adenosine deaminase, tRNA-specific 1)
- Ago1 (argonaute RISC component 1)
- Ago2 (argonaute RISC catalytic component 2)
- Ago3 (argonaute RISC catalytic component 3)
- Ago4 (argonaute RISC component 4)
- Alyref (Aly/REF export factor)
- Auh (AU RNA binding methylglutaconyl-CoA hydratase)
- Bicc1 (BicC family RNA binding protein 1)
- C1d (C1D nuclear receptor corepressor)
- Casp7 (caspase 7)
- Ccdc9 (coiled-coil domain containing 9)
- Celf3 (CUGBP, Elav-like family member 3)
- Cirbp (cold inducible RNA binding protein)
- Cpeb1 (cytoplasmic polyadenylation element binding protein 1)
- Cpeb3 (cytoplasmic polyadenylation element binding protein 3)
- Cpeb4 (cytoplasmic polyadenylation element binding protein 4)
- Cstf2 (cleavage stimulation factor subunit 2)
- Cstf2t (cleavage stimulation factor subunit 2, tau variant)
- Dhx36 (DEAH-box helicase 36)
- Dkc1 (dyskerin pseudouridine synthase 1)
- Drosha (drosha ribonuclease III)
- Eif3a (eukaryotic translation initiation factor 3, subunit A)
- Eif3b (eukaryotic translation initiation factor 3, subunit B)
- Eif3g (eukaryotic translation initiation factor 3, subunit G)
- Eif5a (eukaryotic translation initiation factor 5A)
- Elavl1 (ELAV like RNA binding protein 1)
- Endou (endonuclease, poly(U)-specific)
- Ezh2 (enhancer of zeste 2 polycomb repressive complex 2 subunit)
- Fblim1 (filamin binding LIM protein 1)
- Fxr1 (FMR1 autosomal homolog 1)
- Gemin5 (gem (nuclear organelle) associated protein 5)
- Gpkow (G patch domain and KOW motifs)
- Heca (HECA ribonucleoprotein granule regulator)
- Hnrnpab (heterogeneous nuclear ribonucleoprotein A/B)
- Hnrnpk (heterogeneous nuclear ribonucleoprotein K)
- Hnrnpl (heterogeneous nuclear ribonucleoprotein L)
- Hsp90b1 (heat shock protein 90 beta family member 1)
- Ifih1 (interferon induced with helicase C domain 1)
- Igf2bp1 (insulin-like growth factor 2 mRNA binding protein 1)
- Igf2bp2 (insulin-like growth factor 2 mRNA binding protein 2)
- Lrpprc (leucine-rich pentatricopeptide repeat containing)
- Lsm14b (LSM family member 14B)
- Mettl16 (methyltransferase 16, RNA N6-adenosine)
- Mex3a (mex-3 RNA binding family member A)
- Mex3b (mex-3 RNA binding family member B)
- Mex3c (mex-3 RNA binding family member C)
- Nanos3 (nanos C2HC-type zinc finger 3)
- Nelfe (negative elongation factor complex member E)
- Nhp2 (NHP2 ribonucleoprotein)
- Nop10 (NOP10 ribonucleoprotein)
- Nop56 (NOP56 ribonucleoprotein)
- Nova2 (NOVA alternative splicing regulator 2)
- Nufip1 (nuclear FMR1 interacting protein 1)
- Nufip2 (nuclear FMR1 interacting protein 2)
- Nxf2 (nuclear RNA export factor 2)
- Nxf7 (nuclear RNA export factor 7)
- Ooep (oocyte expressed protein)
- Pabpc1 (poly(A) binding protein, cytoplasmic 1)
- Pabpn1l (PABPN1 like)
- Pcbp1 (poly(rC) binding protein 1)
- Pcbp2 (poly(rC) binding protein 2)
- Pcbp4 (poly(rC) binding protein 4)
- Ppp1r21 (protein phosphatase 1, regulatory subunit 21)
- Ppp5c (protein phosphatase 5, catalytic subunit)
- Prdm14 (PR/SET domain 14)
- Prkcsh (PRKCSH beta subunit of glucosidase II)
- Ptbp1 (polypyrimidine tract binding protein 1)
- Pum1 (pumilio RNA-binding family member 1)
- Pum2 (pumilio RNA-binding family member 2)
- Rbbp7 (RB binding protein 7, chromatin remodeling factor)
- Rbfox1 (RNA binding fox-1 homolog 1)
- Rbm12 (RNA binding motif protein 12)
- Rbm15 (RNA binding motif protein 15)
- Rbm15b (RNA binding motif protein 15B)
- Rbm4 (RNA binding motif protein 4)
- Rbm46 (RNA binding motif protein 46)
- Rbm47 (RNA binding motif protein 47)
- Rbm7 (RNA binding motif protein 7)
- Rbmx (RNA binding motif protein, X-linked)
- Rbpms (RNA binding protein, mRNA processing factor)
- Rps3 (ribosomal protein S3)
- Samhd1 (SAM and HD domain containing deoxynucleoside triphosphate triphosphohydrolase 1)
- Serbp1 (Serpine1 mRNA binding protein 1)
- Setd1a (SET domain containing 1A, histone lysine methyltransferase)
- Sf1 (splicing factor 1)
- Sf3b5 (splicing factor 3b, subunit 5)
- Smg6 (SMG6 nonsense mediated mRNA decay factor)
- Snd1 (staphylococcal nuclease and tudor domain containing 1)
- Snrnp70 (small nuclear ribonucleoprotein U1 subunit 70)
- Snrpa (small nuclear ribonucleoprotein polypeptide A)
- Snrpb (small nuclear ribonucleoprotein polypeptides B and B1)
- Snrpd3 (small nuclear ribonucleoprotein D3 polypeptide)
- Srp19 (signal recognition particle 19)
- Srsf1 (serine and arginine rich splicing factor 1)
- Srsf10 (serine and arginine rich splicing factor 10)
- Srsf3 (serine and arginine rich splicing factor 3)
- Ssb (small RNA binding exonuclease protection factor La)
- Ssbl1 (small RNA binding exonuclease protection factor La like 1)
- Stat3 (signal transducer and activator of transcription 3)
- Stau1 (staufen double-stranded RNA binding protein 1)
- Suz12 (SUZ12 polycomb repressive complex 2 subunit)
- Taf15 (TATA-box binding protein associated factor 15)
- Tep1 (telomerase associated protein 1)
- Tert (telomerase reverse transcriptase)
- Tia1 (TIA1 cytotoxic granule-associated RNA binding protein)
- Tsn (translin)
- Ythdf3 (YTH N6-methyladenosine RNA binding protein F3)
- Zbtb48 (zinc finger and BTB domain containing 48)
- Zc3h12a (zinc finger CCCH type containing 12A)
- Zc3h4 (zinc finger CCCH-type containing 4)

Genes annotated directly: enables, ISO (48):
- Bard1 (BRCA1 associated RING domain 1)
- Baz2a (bromodomain adjacent to zinc finger domain, 2A)
- Brca1 (BRCA1, DNA repair associated)
- Cdh2 (cadherin 2)
- Cpsf3 (cleavage and polyadenylation specific factor 3)
- Ddx39a (DExD-box helicase 39A)
- Ddx3x (DEAD-box helicase 3, X-linked)
- Ddx42 (DEAD-box helicase 42)
- Ddx5 (DEAD-box helicase 5)
- Ddx60 (DEXD/H-box helicase 60)
- Dnmt1 (DNA methyltransferase 1)
- Drg2 (developmentally regulated GTP binding protein 2)
- Dusp11 (dual specificity phosphatase 11)
- Eno1 (enolase 1)
- Eya1 (EYA transcriptional coactivator and phosphatase 1)
- Gar1 (GAR1 ribonucleoprotein)
- Hmga1 (high mobility group AT-hook 1)
- Hmgb3 (high mobility group box 3)
- Ireb2 (iron responsive element binding protein 2)
- Jakmip1 (janus kinase and microtubule interacting protein 1)
- Jmjd6 (jumonji domain containing 6, arginine demethylase and lysine hydroxylase)
- Kin (Kin17 DNA and RNA binding protein)
- Lin28a (lin-28 RNA binding posttranscriptional regulator A)
- Lin28b (lin-28 RNA binding posttranscriptional regulator B)
- Mbnl1 (muscleblind-like splicing regulator 1)
- Mcrip2 (MAPK regulated co-repressor interacting protein 2)
- Mepce (methylphosphate capping enzyme)
- Mir27b (microRNA 27b)
- Mki67 (marker of proliferation Ki-67)
- Nabp1 (nucleic acid binding protein 1)
- Pax6 (paired box 6)
- Phf5a (PHD finger protein 5A)
- Prpf6 (pre-mRNA processing factor 6)
- Purb (purine rich element binding protein B)
- Rad51ap1 (RAD51 associated protein 1)
- Rangap1 (RAN GTPase activating protein 1)
- Rc3h2 (ring finger and CCCH-type domains 2)
- Rtraf (RNA transcription, translation and transport factor)
- Smarce1 (SWI/SNF related BAF chromatin remodeling complex subunit E1)
- Trim32 (tripartite motif-containing 32)
- Vim (vimentin)
- Wdhd1 (WD repeat and HMG-box DNA binding protein 1)
- Whr1 (winged helix repair factor 1)
- Wt1 (WT1 transcription factor)
- Xrcc5 (X-ray repair cross complementing 5)
- Ybx3 (Y box binding protein 3)
- Yy1 (YY1 transcription factor)
- Zbed4 (zinc finger, BED-type containing 4)

Genes annotated directly: enables, IEA; IBA; ISO (23):
Atxn1, Cwc22, Dzip3, Fbl, Fus, Grsf1, Hnrnpc, Khdc1b, Khdc4, LOC134483627, Mov10, Nifk, Nxf1, Pspc1, Raly, Ramac, Rbm33, Ro60, Sf3a1, Snrpf, Upf1, Ythdc2, Zbp1

Genes annotated directly: contributes to, IBA | enables, IEA (6):
LOC120100604, Lsm3, Lsm5l1, Lsm7, Snrpg, Snrpgl1

Genes annotated directly: enables, IEA; ISS; IBA; ISO (5):
Hnrnpd, Hnrnph1, Naf1, Rbm45, Scaf4

Genes annotated directly: enables, IBA; IEA; ISO (8):
Dhx15 Dhx9 Mtres1 Rae1 Rnasel Son Surf6 Zcchc8

Genes annotated directly: enables, IEA; ISS; ISO (10):
- Srsf6 (serine and arginine rich splicing factor 6)
- Celf1 (CUGBP, Elav-like family member 1)
- Tut1 (terminal uridylyl transferase 1, U6 snRNA-specific)
- Scaf8 (SR-related CTD-associated factor 8)
- Rbfox2 (RNA binding fox-1 homolog 2)
- Rbm20 (RNA binding motif protein 20)
- Ighmbp2 (immunoglobulin mu DNA binding protein 2)
- Nova1 (NOVA alternative splicing regulator 1)
- Khdrbs3 (KH RNA binding domain containing, signal transduction associated 3)
- Ythdc1 (YTH N6-methyladenosine RNA binding protein C1)

Genes annotated directly: enables, ISS; ISO (8):
Rpf1, Crnkl1, Psma6, Shfl, Dhx30, Ager, Nr0b1, Rnmt

Shown not to apply (2):
- Rnps1 (RNA binding protein with serine rich domain 1)
- Ncbp2 (nuclear cap binding protein subunit 2)
